Disease: status epilepticus
Species: Danio rerio
Database: Alliance of Genome Resources disease annotations
Description: A prolonged seizure or seizures repeated frequently enough to prevent recovery between episodes occurring over a period of 20-30 minutes. The most common subtype is generalized tonic-clonic status epilepticus, a potentially fatal condition associated with neuronal injury and respiratory and metabolic dysfunction. Nonconvulsive forms include petit mal status and complex partial status, which may manifest as behavioral disturbances. Simple partial status epilepticus consists of persistent motor, sensory, or autonomic seizures that do not impair cognition (see also EPILEPSIA PARTIALIS CONTINUA). Subclinical status epilepticus generally refers to seizures occurring in an unresponsive or comatose individual in the absence of overt signs of seizure activity. (From N Engl J Med 1998 Apr 2;338(14):970-6; Neurologia 1997 Dec;12 Suppl 6:25-30)
Identifier: DOID:1824
Synonyms: absence status; Complex Partial Status Epilepticus; Electrographic Status Epilepticus; Generalized Convulsive Status Epilepticus; Generalized Status Epilepticus; grand mal status
Parent terms: is a epilepsy
Evidence codes: IEA electronic annotation

Associated genes (149):
- casp6b.2 (caspase 6b.2, apoptosis-related cysteine peptidase): implicated via orthology, IEA based on Casp6 (Rno)
- ntf3 (neurotrophin 3): marker via orthology, IEA based on Ntf3 (Rno)
- casp3a (caspase 3, apoptosis-related cysteine peptidase a): marker via orthology, IEA based on Casp3 (Rno)
- mmp9 (matrix metallopeptidase 9): marker via orthology, IEA based on Mmp9 (Rno)
- cfl1 (cofilin 1): marker via orthology, IEA based on Cfl1 (Rno)
- rela (RELA proto-oncogene, NF-kB subunit a): implicated via orthology, IEA based on Rela (Rno)
- abcg2a (ATP-binding cassette, sub-family G (WHITE), member 2a): marker via orthology, IEA based on Abcg2 (Rno)
- grik1b (glutamate ionotropic receptor kainate type subunit 1b): implicated via orthology, IEA based on Grik1 (Rno)
- src (SRC proto-oncogene, non-receptor tyrosine kinase): implicated via orthology, IEA based on Src (Rno)
- casp6a (caspase 6, apoptosis-related cysteine peptidase a): implicated via orthology, IEA based on Casp6 (Rno)
- abcc2 (ATP binding cassette subfamily C member 2): marker via orthology, IEA based on Abcc2 (Rno)
- ccl35.1 (chemokine (C-C motif) ligand 35, duplicate 1): marker via orthology, IEA based on Ccl3 (Rno), Ccl4 (Rno)
- casp8 (caspase 8, apoptosis-related cysteine peptidase): marker via orthology, IEA based on Casp8 (Rno)
- ccr11.1 (chemokine (C-C motif) receptor 11.1): marker via orthology, IEA based on Ccr5 (Rno)
- hsp70.1 (heat shock cognate 70-kd protein, tandem duplicate 1): marker via orthology, IEA based on HSPA1A (Hsa)
- si:dkey-10b15.8 (si:dkey-10b15.8): marker via orthology, IEA based on Htra2 (Rno)
- nr3c1 (nuclear receptor subfamily 3, group C, member 1 (glucocorticoid receptor)): marker via orthology, IEA based on Nr3c1 (Rno)
- plaub (plasminogen activator, urokinase b): marker via orthology, IEA based on Plau (Rno)
- qdprb.1 (quinoid dihydropteridine reductase b, tandem duplicate 1): marker via orthology, IEA based on Qdpr (Rno)
- ccl38.6 (chemokine (C-C motif) ligand 38, duplicate 6): marker via orthology, IEA based on Ccl2 (Rno)
- gjb8 (gap junction protein beta 8): marker via orthology, IEA based on Gjb6 (Rno)
- kcnj11 (potassium inwardly rectifying channel subfamily J member 11): marker via orthology, IEA based on Kcnj11 (Rno)
- socs3b (suppressor of cytokine signaling 3b): marker via orthology, IEA based on Socs3 (Rno)
- rgs4 (regulator of G protein signaling 4): marker via orthology, IEA based on Rgs4 (Rno)
- casp6b.1 (caspase 6b.1, apoptosis-related cysteine peptidase): implicated via orthology, IEA based on Casp6 (Rno)
- grin2bb (glutamate ionotropic receptor NMDA type subunit 2B b): marker via orthology, IEA based on Grin2b (Rno)
- slc8a2a (solute carrier family 8 member 2a): marker via orthology, IEA based on Slc8a2 (Rno)
- casp2 (caspase 2, apoptosis-related cysteine peptidase): marker via orthology, IEA based on Casp2 (Rno)
- grin1a (glutamate ionotropic receptor NMDA type subunit 1a): marker via orthology, IEA based on Grin1 (Rno)
- cxcl12a (C-X-C motif chemokine ligand 12a): marker via orthology, IEA based on Cxcl12 (Rno)
- prkcbb (protein kinase C, beta b): marker via orthology, IEA based on Prkcb (Rno)
- grna (granulin a): marker via orthology, IEA based on Grn (Rno)
- htra2-3 (HtrA serine peptidase 2-3): marker via orthology, IEA based on Htra2 (Rno)
- htra2-4 (HtrA serine peptidase 2-4): marker via orthology, IEA based on Htra2 (Rno)
- gria2a (glutamate ionotropic receptor AMPA type subunit 2a): marker via orthology, IEA based on Gria2 (Rno)
- ogg1 (8-oxoguanine DNA glycosylase): marker via orthology, IEA based on Ogg1 (Rno)
- bcl2a (BCL2 apoptosis regulator a): marker via orthology, IEA based on Bcl2 (Rno)
- prkcba (protein kinase C, beta a): marker via orthology, IEA based on Prkcb (Rno)
- gria1a (glutamate ionotropic receptor AMPA type subunit 1a): marker via orthology, IEA based on Gria1 (Rno)
- ptgs2b (prostaglandin-endoperoxide synthase 2b): implicated via orthology, IEA based on Ptgs2 (Rno)
- htra2-14 (HtrA serine peptidase 2-14): marker via orthology, IEA based on Htra2 (Rno)
- socs3a (suppressor of cytokine signaling 3a): marker via orthology, IEA based on Socs3 (Rno)
- mef2cb (myocyte enhancer factor 2cb): marker via orthology, IEA based on Mef2c (Rno)
- ckmt1 (creatine kinase, mitochondrial 1): marker via orthology, IEA based on Ckmt1 (Rno)
- erbb4a (erb-b2 receptor tyrosine kinase 4a): implicated via orthology, IEA based on Erbb4 (Rno)
- baxa (BCL2 associated X, apoptosis regulator a): marker via orthology, IEA based on Bax (Rno)
- gabrb3 (gamma-aminobutyric acid type A receptor subunit beta3): marker via orthology, IEA based on Gabrb3 (Rno)
- ptgs2a (prostaglandin-endoperoxide synthase 2a): implicated via orthology, IEA based on Ptgs2 (Rno)
- slc8a1a (solute carrier family 8 member 1a): marker via orthology, IEA based on Slc8a1 (Rno)
- hsd11b1la (hydroxysteroid 11-beta dehydrogenase 1 like a): marker via orthology, IEA based on Hsd11b1 (Rno)
- pcp4a (Purkinje cell protein 4a): marker via orthology, IEA based on Pcp4 (Rno)
- crp3 (C-reactive protein 3): marker via orthology, IEA based on Crp (Rno)
- ccl35.2 (chemokine (C-C motif) ligand 35, duplicate 2): marker via orthology, IEA based on Ccl2 (Rno), Ccl3 (Rno), Ccl4 (Rno)
- bcl2l1 (BCL2 like 1): marker via orthology, IEA based on Bcl2l1 (Rno)
- cyp11a1.2 (cytochrome P450 family 11 subfamily A member 1, tandem duplicate 2): marker via orthology, IEA based on Cyp11a1 (Rno)
- acanb (aggrecan b): marker via orthology, IEA based on Acan (Rno)
- bdnf (brain derived neurotrophic factor): implicated via orthology, IEA based on BDNF (Hsa), Bdnf (Rno)
- pafah1b2 (platelet-activating factor acetylhydrolase 1b, catalytic subunit 2): marker via orthology, IEA based on Pafah1b2 (Rno)
- ptk2ba (protein tyrosine kinase 2 beta, a): marker via orthology, IEA based on Ptk2b (Rno)
- abat (4-aminobutyrate aminotransferase): implicated via orthology, IEA based on Abat (Rno)
- plaua (plasminogen activator, urokinase a): marker via orthology, IEA based on Plau (Rno)
- ptk2bb (protein tyrosine kinase 2 beta, b): marker via orthology, IEA based on Ptk2b (Rno)
- il1b (interleukin 1, beta): marker via orthology, IEA based on Il1b (Rno)
- gria1b (glutamate ionotropic receptor AMPA type subunit 1b): marker via orthology, IEA based on Gria1 (Rno)
- mtor (mechanistic target of rapamycin kinase): implicated via orthology, IEA based on Mtor (Rno)
- dpysl2b (dihydropyrimidinase like 2b): marker via orthology, IEA based on Dpysl2 (Rno)
- slc6a8 (solute carrier family 6 member 8): marker via orthology, IEA based on Slc6a8 (Rno)
- cyp11a1.1 (cytochrome P450 family 11 subfamily A member 1, tandem duplicate 1): marker via orthology, IEA based on Cyp11a1 (Rno)
- osbpl2b (oxysterol binding protein-like 2b): marker via orthology, IEA based on Osbpl2 (Rno)
- aqp1a.2 (aquaporin 1 (Colton blood group) a, tandem duplicate 2): marker via orthology, IEA based on Aqp1 (Rno)
- dab1a (DAB adaptor protein 1a): marker via orthology, IEA based on Dab1 (Rno)
- sstr1b (somatostatin receptor 1b): marker via orthology, IEA based on Sstr4 (Rno)
- h2ax (H2A.X variant histone): implicated via orthology, IEA based on H2ax (Rno)
- elavl4 (ELAV like RNA binding protein 4): marker via orthology, IEA based on Elavl4 (Rno)
- apoda.2 (apolipoprotein Da, duplicate 2): marker via orthology, IEA based on Apod (Rno)
- mfn1b (mitofusin 1b): marker via orthology, IEA based on Mfn1 (Rno)
- olig2 (oligodendrocyte lineage transcription factor 2): marker via orthology, IEA based on Olig2 (Rno)
- qdprb.2 (quinoid dihydropteridine reductase b, tandem duplicate 2): marker via orthology, IEA based on Qdpr (Rno)
- pcp4b (Purkinje cell protein 4b): marker via orthology, IEA based on Pcp4 (Rno)
- bida (BH3 interacting domain death agonist): marker via orthology, IEA based on Bid (Rno)
- hspa1b (heat shock protein family A (Hsp70) member 1B): marker via orthology, IEA based on HSPA1A (Hsa)
- ncf2 (neutrophil cytosolic factor 2): implicated via orthology, IEA based on Ncf2 (Rno)
- ascl1b (achaete-scute family bHLH transcription factor 1b): marker via orthology, IEA based on Ascl1 (Rno)
- crp4 (C-reactive protein 4): marker via orthology, IEA based on Crp (Rno)
- hsp70l (heat shock cognate 70-kd protein, like): marker via orthology, IEA based on HSPA1A (Hsa)
- alad (aminolevulinate dehydratase): marker via orthology, IEA based on Alad (Rno)
- cnr1 (cannabinoid receptor 1): marker via orthology, IEA based on Cnr1 (Rno)
- grnb (granulin b): marker via orthology, IEA based on Grn (Rno)
- aqp1a.1 (aquaporin 1 (Colton blood group) a, tandem duplicate 1): marker via orthology, IEA based on Aqp1 (Rno)
- si:ch73-383l1.1 (si:ch73-383l1.1): implicated via orthology, IEA based on Erbb4 (Rno)
- htra2-6 (HtrA serine peptidase 2-6): marker via orthology, IEA based on Htra2 (Rno)
- ascl1a (achaete-scute family bHLH transcription factor 1a): marker via orthology, IEA based on Ascl1 (Rno)
- nlgn2b (neuroligin 2b): marker via orthology, IEA based on Nlgn2 (Rno)
- nt5e (5'-nucleotidase, ecto (CD73)): marker via orthology, IEA based on Nt5e (Rno)
- slc8a3 (solute carrier family 8 member 3): marker via orthology, IEA based on Slc8a3 (Rno)
- zgc:153993 (zgc:153993): marker via orthology, IEA based on Bax (Rno)
- sod2 (superoxide dismutase 2, mitochondrial): marker via orthology, IEA based on Sod2 (Rno)
- kcnc4 (potpotassium voltage-gated channel subfamily C member 4): marker via orthology, IEA based on Kcnc4 (Rno)
- npy (neuropeptide Y): marker via orthology, IEA based on Npy (Rno)
- nlgn2a (neuroligin 2a): marker via orthology, IEA based on Nlgn2 (Rno)
- mef2ca (myocyte enhancer factor 2ca): marker via orthology, IEA based on Mef2c (Rno)
- ccnd1 (cyclin D1): implicated via orthology, IEA based on Ccnd1 (Rno)
- tfam (transcription factor A, mitochondrial): marker via orthology, IEA based on Tfam (Rno)
- prox1a (prospero homeobox 1a): marker via orthology, IEA based on Prox1 (Rno)
- apcs (amyloid P component, serum): marker via orthology, IEA based on Crp (Rno)
- ptprz1b (protein tyrosine phosphatase receptor type Z1b): marker via orthology, IEA based on Ptprz1 (Rno)
- htra2-7 (HtrA serine peptidase 2-7): marker via orthology, IEA based on Htra2 (Rno)
- grik1a (glutamate ionotropic receptor kainate type subunit 1a): implicated via orthology, IEA based on Grik1 (Rno)
- crp7 (C-reactive protein 7): marker via orthology, IEA based on Crp (Rno)
- idh2 (isocitrate dehydrogenase (NADP(+)) 2): implicated via orthology, IEA based on Idh2 (Rno)
- snta1 (syntrophin, alpha 1): marker via orthology, IEA based on Snta1 (Rno)
- apex1 (apurinic/apyrimidinic endodeoxyribonuclease 1): marker via orthology, IEA based on Apex1 (Rno)
- reln (reelin): marker via orthology, IEA based on Reln (Rno)
- abcg2d (ATP binding cassette subfamily G member 2 (JR blood group)): marker via orthology, IEA based on Abcg2 (Rno)
- ptprz1a (protein tyrosine phosphatase receptor type Z1a): marker via orthology, IEA based on Ptprz1 (Rno)
- hrh3 (histamine receptor H3): marker via orthology, IEA based on Hrh3 (Rno)
- ccl38.1 (chemokine (C-C motif) ligand 38, duplicate 1): marker via orthology, IEA based on Ccl2 (Rno)
- tnfa (tumor necrosis factor a (TNF superfamily, member 2)): marker via orthology, IEA based on Tnf (Rno)
- crp6 (C-reactive protein 6): marker via orthology, IEA based on Crp (Rno)
- casp3b (caspase 3, apoptosis-related cysteine peptidase b): marker via orthology, IEA based on Casp3 (Rno)
- qdpra (quinoid dihydropteridine reductase a): marker via orthology, IEA based on Qdpr (Rno)
- adam9b (ADAM metallopeptidase domain 9b): marker via orthology, IEA based on Adam9 (Rno)
- qdprb.4 (quinoid dihydropteridine reductase b, tandem duplicate 4): marker via orthology, IEA based on Qdpr (Rno)
- cxcl12b (C-X-C motif chemokine ligand 12b): marker via orthology, IEA based on Cxcl12 (Rno)
- ly6m5 (lymphocyte antigen 6 family member M5): marker via orthology, IEA based on Plaur (Rno)
- il6st (interleukin 6 cytokine family signal transduce): marker via orthology, IEA based on Il6st (Rno)
- apodb (apolipoprotein Db): marker via orthology, IEA based on Apod (Rno)
- pafah1b1a (platelet-activating factor acetylhydrolase 1b, regulatory subunit 1a): marker via orthology, IEA based on Pafah1b1 (Rno)
- grin2ba (glutamate ionotropic receptor NMDA type subunit 2B a): marker via orthology, IEA based on Grin2b (Rno)
- hsp70.3 (heat shock cognate 70-kd protein, tandem duplicate 3): marker via orthology, IEA based on HSPA1A (Hsa)
- ank3b (ankyrin 3b): marker via orthology, IEA based on Ank3 (Rno)
- gsk3ba (glycogen synthase kinase 3 beta, genome duplicate a): marker via orthology, IEA based on Gsk3b (Rno)
- slc8a2b (solute carrier family 8 member 2b): marker via orthology, IEA based on Slc8a2 (Rno)
- erbb4b (erb-b2 receptor tyrosine kinase 4b): implicated via orthology, IEA based on Erbb4 (Rno)
- grin2aa (glutamate ionotropic receptor NMDA type subunit 2A a): marker via orthology, IEA based on Grin2a (Rno)
- ank3a (ankyrin 3a): marker via orthology, IEA based on Ank3 (Rno)
- becn1 (beclin 1, autophagy related): marker via orthology, IEA based on Becn1 (Rno)
- slc8a1b (solute carrier family 8 member 1b): marker via orthology, IEA based on Slc8a1 (Rno)
- ptger2a (prostaglandin E receptor 2a (subtype EP2)): implicated via orthology, IEA based on Ptger2 (Rno)
- si:busm1-sl7.7 (si:busm1-sl7.7): marker via orthology, IEA based on Htra2 (Rno)
- hmox1a (heme oxygenase 1a): marker via orthology, IEA based on Hmox1 (Rno)
- dpysl2a (dihydropyrimidinase like 2a): marker via orthology, IEA based on Dpysl2 (Rno)
- htra2-10 (HtrA serine peptidase 2-10): marker via orthology, IEA based on Htra2 (Rno)
- nlgn1 (neuroligin 1): marker via orthology, IEA based on Nlgn1 (Rno)
- abcc8b (ATP binding cassette subfamily C member 8b): marker via orthology, IEA based on Abcc8 (Rno)
- pgfa (placental growth factor a): marker via orthology, IEA based on Pgf (Rno)
- mfn1a (mitofusin 1a): marker via orthology, IEA based on Mfn1 (Rno)
- adam10b (ADAM metallopeptidase domain 10b): marker via orthology, IEA based on Adam10 (Rno)
- pafah1b1b (platelet-activating factor acetylhydrolase 1b, regulatory subunit 1b): marker via orthology, IEA based on Pafah1b1 (Rno)
